Organism: Mus musculus
Source: ChIP-Atlas target genes
Method: ChIP-seq peaks within 1 kb of the transcription start site, averaged over public experiments; at most 1,000 genes are listed

Genes ranked by mean peak score (1000):
Rab3gap2, Ubr4, Txnl4a, Naa12, Nup50, Gmcl1, Palb2, Dctn5, Upf1, Pomt1, Psma2, Mrpl32, Ranbp3, Ints13, Fgfr1op2, Exoc2, Sae1, Sppl2b, Lsm7, Preb, Smarcc1, Parp6, Sgo1, Safb2, Safb,
Rapgef6, Pop7, Trim23, Trappc13, Shld3, Sugp2, Armc6, Rab18, Cog6, Yeats4, Polr2j, Hsf1, Bop1, Mis18a, Tmbim4, Map2k7, Tsga10, Get1, Tmed4, Fam227a, Cby1, Ercc2, Zxdc, Exosc2, Eid1,
Pdcd5, Bbs2, Slc9d1, Dcun1d2, Crtc1, Cstf1, Aurka, Mcrs1, Cep78, Cnot8, Ppfia1, Mlst8, Mcph1, Uqcrc1, Vps13d, Dpf2, Zc3h8, Sap18b, Sap18, Golga1, Fam98a, Sdccag8, Cep170, Mettl22, Cisd1,
Opa1, Ncan, Sdha, Ccdc127, 3110040N11Rik, Mrpl45, Tubg1, Retreg3, Sdf4, B3galt6, Stx12, Tubd1, Rps6kb1, Ptcd1, Cpsf4, Alkbh5, Atp5mc2, Ift172, Zfp433, Gm32687, Zfp638, Gne, Dazap1, Tmem167b, Rab8b,
Pagr1a, Prmt2, Mrpl9, Pdxdc1, Mpv17l, Tfg, 2310033P09Rik, Znhit3, Rock1, Actr3, Prxl2a, Ppil4, Dhx37, Vamp4, Oasl1, Tmem120b, Mri1, Nanp, Mettl25, Ccdc59, Ccser2, Rps6ka5, Ndel1, Srsf1, Rbm48,
Pex1, Asmt, P4hb, Park7, Nr1d1, Eif2b3, Cfap97, Psmd3, Unc45a, Msh3, Dhfr, Zbtb21, Trappc9, Disp2, Vps28, Dld, Odad1, Armc5, Zfp696, Snrpb2, Fkbp1a, Eif5a, Dync1li1, Elp6, Nadk,
Tbc1d7, Hnrnph1, Rad23a, Ropn1l, Hspa12a, Eno4, Mtrr, Fastkd3, Tmem250, Ccdc93, 4921524J17Rik, Arpc2, Rab33b, Mtch2, Srrm1, Kash5, Lsm5, Sprtn, Exoc8, Psma1, Ndufa6, Mtmr2, Rsrp1, Xpa, Man1b1,
Mtfmt, Psap, Mga, Lig4, Abhd13, Atad3a, Yipf2, Timm29, Rab1b, Rbsn, Hnrnpa1, Cbx5, Vps72, Ralgapb, Ncapg2, Prelid3b, Zfp959, Papss1, Hsp90aa1, Fsd1l, Wipi2, Hgs, Arl16, Hexim1, Atp6v0e2,
Tia1, Smarcb1, Rhpn1, Zfp213, Saysd1, Zbtb41, Gtf2f1, B230219D22Rik, Zkscan16, Raf1, Zfp119a, Zfp82, Pds5b, Focad, Zfp12, Dph1, P4ha1, Uso1, G3bp2, Maged1, Eapp, Gabrb1, Wdr35, Trappc1, Nefh,
Cntrob, Ap1b1, Isca1, Gcfc2, Smarca4, Pcif1, Mrs2, AU041133, Xpo5, Polh, Oxnad1, Dph3, Hp1bp3, Tmem43, Chchd4, Ergic3, Bpnt1, 6430550D23Rik, Tent4a, Tomm7, Ppp1cb, Ndufa5, Asb15, Mypop, Kin,
Atp5f1c, Clk4, BC049762, Hint1, Lss, Map4k1, Eif3k, Cep295, Rad23b, Actn4, Pou2f1, Rad54b, Fam151b, Polr2b, Noa1, Nf1, Tmem106b, Kdm8, Ube2m, Nelfcd, Ccni, 2010109A12Rik, Cacybp, Kdsr, Selenoi,
Kdm5c, C2cd5, Egf, Ube3c, Dap, Cherp, Ambra1, Prdm13, Pcmtd2, Phyhipl, Odc1, Rnf38, Cc2d1a, Brme1, Smg9, Zdhhc16, Wbp2, Exosc1, Zfp119b, Hilpda, Acaa1a, Ptrhd1, Cenpo, Nr1d2, Ndufb10,
Gfod2, Cop1, Otulin, U2surp, Rab10, Mthfsd, Naxe, Gpr19, Bcl6b, Sart1, Fam181a, Taok2, Daglb, Cse1l, Fam222b, Cct8, Wrnip1, Kdm4c, Cep85, Aifm1, Dtd2, Ccdc171, Tbc1d14, Rwdd1, Patl1,
Bcas2, Rab35, Pim3, Brd3os, Fzr1, Alas1, Tmem116, Setd4, Erp29, Uggt2, Mphosph6, Wasl, Rpl9, Lias, Thap12, Mbd3, Wdr12, Septin2, Hdlbp, Carf, Selenot, Dynlrb2, Ptk2, Zkscan2, Specc1l,
Tnks2, Mpp7, Acp1, Cdpf1, Gpbp1l1, Esrra, Dedd2, Pcgf1, Ints2, Prdm4, Pcnx3, Map3k11, Alg8, Fan1, Ctnna3, A930007A09Rik, Atg4d, Ints10, Pcgf3, Rfxank, Mef2bl, Borcs8, Atp6v0d1, Btf3, Tmem201,
Ncaph, Msra, Mocs2, Sec24c, Rps12, Tpk1, Rpl10, Wdr18, Wdhd1, Socs4, Aip, Akap13, Vps26b, Sspn, Ncapd3, Stx7, Snap23, Pgap1, Zc3h18, Sltm, Pacc1, Bfar, Rpl22, Phf12, Rusc1,
Snrpa1, Kif5b, Bnip2, Cipc, Hint3, Yars1, S100pbp, Msl1, Setd6, Hyls1, Abcf3, Spg7, Rsrc1, Mrpl54, Cant1, Oser1, Fnbp4, Fam219a, Dnai1, H2-DMa, Brd2, Tmx1, Srd5a1, Nsun2, Slc16a13,
Srsf2, Mfsd11, Znfx1, Vars2, Atxn7l3b, Rnf8, Klhdc10, Trim13, Immt, Ddx10, Sys1, Tmbim6, B3galnt2, Nek4, Kif3a, Kctd13, Smap2, Slc39a10, Mcoln1, Iqcc, Mbd1, Gon4l, Gins3, Dyrk3, Ubxn7,
Sf3a2, Plekhj1, Ppp1r10, Mrps18b, Ube4a, Psma4, Lsm2, AY074887, Ell, Zfp639, Snx4, Eed, Timm8b, Sdhd, Ube3a, Mmadhc, Prpf39, Wiz, Cilk1, Asnsd1, Asdurf, Tuba1b, Smim7, Ndrg3, Gtf3a,
Kdm5d, Mink1, Cactin, Ing1, Zfp2, Akap8, Ccdc167, Taf3, Cdc34, Dynlt2b, Macrod2, Tssk6, Ndufa13, Nisch, Atxn7l2, Plch1, Krcc1, Taok3, Snx18, Wwox, Exosc8, Alg5, Elmo2, Tmed3, Thop1,
Hspa9, Rpl19, Ints3, Chmp5, Bag1, Ttc3, Pigp, Rasal2, Tarbp1, Pccb, Ccs, Ccdc87, Polrmt, Haus6, Ppp1r8, Dpy30, Mbd4, Kansl1, Ift122, Mknk2, Gpx4, Pgam1, Smc4, Ift80, Homer1,
Zc3h14, Stag3, Gpc2, Lrch3, Tax1bp1, Gatd3a, Chmp2a, Casp2, Castor2, BC048403, Fbxo5, Arf1, Fbxo9, Sumf2, Ipmk, Pithd1, Ino80, Map3k14, Ppp2ca, Usp8, Prkn, Pacrg, Rnf113a2, Fmc1, Slc8a3,
Ube3d, Acat2, Crppa, Trim28, Tinf2, Fignl1, Wdsub1, Naa40, Birc2, Rad21, Ehmt1, Rfc2, Zfyve16, Kdm3a, Gstm5, Nup58, Heatr5b, Gpatch11, Terf2ip, Tent2, Kars1, Cox19, Cc2d1b, Tmed9, Gtf3c1,
Katnip, Lonrf2, Ywhag, Nudt3, Rfesd, Garin5a, Emc10, Rprd2, Ilf2, Ppp1r37, Cln8, Dnajc25, Zfp873, Utp18, Mbtd1, Vcpip1, Sdcbp, Zbtb43, Rpl5, Hsf4, Uvssa, Pex14, Jam3, Lsm1, Bag4,
Usp10, Tmcc1, Usp38, Mob3a, Izumo4, Smarca5, Dhx34, Btbd9, Pet117, Kat14, Slc38a12, Nat9, Tmem170, Pitpnb, Snw1, Pex10, Npm1, Brap, Acad10, Cntln, Cdc7, Mpdu1, Ccdc12, Ftl1, Map3k2,
Dnajb6, Vapb, Sarm1, Heatr5a, Gucy2g, Gnpda2, Tbc1d15, Mydgf, Mrpl17, D2hgdh, Pstk, Fbxw11, Ankrd26, Ldha, Kifap3, Tedc1, Garem1, Eps15l1, Ccnt2, Ndufs8, Uros, Bsn, Bccip, Zcwpw1, Mepce,
Erdr1x, Rab14, Pja1, Rufy3, Sesn1, Cep57l1, Bag6, Srrm2, Poli, Ilrun, Akap1, Zmynd19, Top1, Trim39, Smyd3, Nup62, Il4i1b, Atf5, Snrnp70, Fam234b, Tpm1, Nomo1, Cyth1, Polr2a, Txndc11,
Rassf1, Suco, Ppm1d, Mynn, Hmgxb4, U2af1, Zfat, Rpl35, Zc3h15, Tsacc, Cct3, Pbx4, Apc, Lyst, Cpsf1, Sinhcaf, Atl3, Snx14, Tecr, Inpp5f, Gphn, Tmem109, Rfxap, Mthfd1, Skint8,
Polg, Prmt5, Ifnar1, 2310061I04Rik, Zmym4, Tfdp1, Galnt10, Usp37, Cnot9, Msl2, Rpp14, Pkd2l2, Irgq, Htd2, Slc35d1, Cct5, Capza2, Atpsckmt, Birc6, Ubn2, Dnmt1, Strap, Pigl, Ncor1, Shprh,
Map2k2, Ttll5, Shc2, Erg28, Agbl5, Spry4, Fam91a1, Ppp6r3, Trappc2b, Pgrmc2, Clip3, Kbtbd12, Rabif, Anxa5, 1810062G17Rik, Slc33a1, Bclaf1, Mtg2, Plaa, Sh3gl1, Hmgxb3, Hdhd5, Eif1, Scap, Ilkap,
Mrtfb, Ppp4r2, Rsbn1, Ddx59, Arrb2, Tigd5, Senp3, Eef1d, Tsen15, Tbca, BC024063, Rnf130, Leng8, Stag1, Rbx1, Zfp287, Oga, Camsap2, Rtn3, Lrrc10b, Pofut2, Negr1, Zfp719, Exosc5, Bckdha,
Ints7, Dtl, Pola2, Alms1, Srsf7, Sympk, Foxa3, Fzd3, Dad1, Abhd4, Pafah1b1, Anapc10, Abce1, Heatr3, Ccdc62, Git2, Csnk1g2, Adi1, Wdr95, Ezh2, Rbm12b1, Bloc1s4, Cnot4, Pus10, Clpx,
Cdc5l, Ndufs7, Ptpn23, Mmaa, Fam13b, Rnf166, Gm5617, Ctu2, Mvd, Kbtbd11, Cyrib, Rab23, Zscan18, Rpsa, Rab11a, Cdk2ap2, Aacs, Zfp318, Elovl5, Dnaaf10, Pno1, Cdk11b, Psma5, Sfxn2, Pih1d1,
Cds2, Arl3, Aldh16a1, Tbc1d32, Ipo9, Herc4, Nob1, Trappc3, Tmem175, Lrp12, Gak, Ubash3a, Clcc1, Tbc1d24, Dolpp1, Adck5, Tasor2, Smim11, Arih1, Ap3b1, Slc39a6, Elp2, Krabd3, Elp1, Abitram,
Urb2, Taf5l, Prkdc, Mcm4, Cfap410, Rpl14, Magi1, Trappc5, Bsdc1, Zfp664, Spdye4b, Rbak, Knl1, Ccdc92, Arhgdia, Tmf1, 6430548M08Rik, Sphk2, Rpl18, Dffb, Cep104, Ubac2, Pink1, Btrc, Prrc2a,
Ndufa8, Morn5, Mgll, Cdk10, Nup107, Gnb1l, Celf3, Wbp4, Ran, Elf1, Eid2, Nudcd2, Hmmr, Atg10, Ssu72, Irf2bp2, Hmox1, Fndc10, Pfdn1, Chst12, Cadm4, Zfp251, Sdhaf3, Npat, Atm,
Tcta, Snrpd2, Rhoa, Qpctl, Mrpl44, Copb2, Chmp7, Dlgap4, Zfand3, Rab5if, Angel2, Atp5f1d, Ythdf1, Tmem106c, Cox6c, Mthfs, Mcat, Kdm2a, Kbtbd2, Pvr, Zfp653, Ralbp1, Rbm12b2, Pla2g12a, Mmgt1,
Klhl22, Scrn3, Rrp1, Cirsr, Ppib, Ttc38, Trim32, Kpna1, Vcf1, Mtnap1, Cacna1b, Ddx56, Wdr13, Mesp2, Chmp3, Pan3, Mok, Rev3l, Mlh3, Btbd8, Wdr43, Ado, 2310057M21Rik, Tstd2, Ncbp1,
Abhd18, Zfp91, Sgsm3, Nudt19, Lpxn, Gpr37, Rae1, Dnm3, Iba57, Aopep, Fadd, Bahcc1, Rad51ap1, Fam227b, Dtwd1, Ferry3, Vash1, Ulk2, Map1lc3a, Rbm14, Gm21992, Zfp784, Zdhhc12, Uspl1, Zbtb17,
Ctbp1, Arhgap35, Rpl7, Rnf44, Ppp6r1, Acp6, Unc50, Pla2g15, Dock3, Coa5, Cks2, Parn, Mfsd8, Mib2, Fut8, Csnk1a1, Zfp786, Pi4k2a, Atp6v1c1, Sfi1, Mib1, Cox6a1, Asxl2, Tomm20, Pls1

Factor: Auts2 (autism susceptibility candidate 2)
